exit
Homo sapiens, Harmonizome dataset GeneRIF Biological Term Annotations

Set type: biological term
Association: gene-biological term associations from literature-supported statements describing functions of genes
Measurement: association by literature curation

Genes (181):
MOB1A, FBXW5, RBL2, GTF2H1, EYA1, LHB, GLRX3, CLCN2, CCNC, SEC31A, CDC6, ANAPC1, PRR14, EPS8, RAB31, ADIPOQ, EDEM1, PREB, TP63, ENSA, CDK7, DYRK1B, ALG2, STUB1, LDLR,
DTL, S100A6, PREP, NFATC2, GBF1, CTDP1, DNAJC5, TPP2, MAPK1, HNRNPA1, CASP3, EHD4, CDK1, DNM1L, SEC16A, FSHB, PTK2, CDCA2, XPO1, PKN2, TEK, NEK8, LOX, RAD21, MAPK8,
USP15, CDC20, RHO, DNAJC2, OSBPL5, USP1, TP53INP2, CGA, PNP, KCNH2, RBL1, SLC11A2, SIRT7, RNF8, SLC10A2, CDKN1B, SIRT2, HOXC9, PECAM1, PML, TLK1, CHEK2, ANKRD13C, PIAS1, MAPK12,
LATS1, ELAVL1, JUNB, FYN, SLIT3, ADRB2, LRRK2, CDC25C, CD1E, MAD2L1, RACK1, MYC, NUP153, CDH1, CCNB1, FZR1, FOXO1, SLC40A1, NPLOC4, AQP2, CFTR, RB1, HEPH, SUMF1, XRCC6,
JUND, S1PR1, RIOK2, TGFB1, SEC23IP, PLK1, ADORA2A, SPP1, CCND1, HSP90AA1, CDKN1A, XRCC5, TK1, GOLIM4, UBE2S, CKAP2, JUN, SCAP, TACC3, KCNJ11, BID, HLA-DMB, YIPF5, CCR7, HECW2,
HES1, UFD1, JAK2, ARL6IP5, PCSK9, TP73, KAT5, GRIN2B, MIA2, PDCD6, DUOX2, ANGPT1, ARFGEF1, IKZF1, FOXO4, FOS, FOXO3, AOC3, RUVBL2, NOS3, UBE2C, HLA-DMA, RAD9A, PRC1, KCNJ3,
CDK3, CDKN1C, FBXO11, SMC3, INS, ABCA3, SLC2A1, DUOXA2, PPP2R5D, HSPA4, SOX17, HCFC1, CDK4, BCL6, SFN, ARFGEF2, FCP1, SLC1A1, CLN3, MAD1L1, HSPA8, KIF22, ATP7B, FAN1, DISC1,
FOXM1, SAR1A, DYRK1A, RHOA, SEC23A, MASTL
